GO term: regulation of axon extension
Species: Bos taurus
Database: Gene Ontology annotations
Description: Any process that modulates the rate, direction or extent of axon extension.
Identifier: GO:0030516
Parent terms: is a regulation of developmental growth; is a regulation of extent of cell growth
Regulates: regulates axon extension
Child terms with annotated genes: negative regulation of axon extension (7); positive regulation of axon extension (13); regulation of axon extension involved in axon guidance (4)
Aspect: biological process
Evidence codes: IEA electronic annotation; ISS sequence or structural similarity

Genes annotated directly (3):
- ABL1 (ABL proto-oncogene 1, non-receptor tyrosine kinase): involved in, IEA
- DNM2 (dynamin 2): involved in, ISS
- SIN3A (SIN3 transcription regulator family member A): involved in, IEA

Further genes annotated to more specific terms (21):
BMPR2, CDH2, CDKL3, DIP2B, DSCAM, ISLR, ISLR2, JUP, MAP2, MAP3K13, MEGF8, MT3, PLXNA4, POU4F2, PTPRS, RTN4, SEMA3G, SEMA7A, TWF2, VIM, ZFYVE27
